Organism: Mus musculus
Source: Gene Ontology annotations
Aspect: biological process
Evidence codes: IBA biological aspect of ancestor; IEA electronic annotation; IGI genetic interaction; IMP mutant phenotype; ISO sequence orthology; ISS sequence or structural similarity

Genes annotated directly (3):
- Rbp4: acts upstream of or within, IMP PMID:11562477; IMP PMID:12484775; IMP PMID:15314099; IMP PMID:16586441; 2 more | involved in, IBA; ISO; IEA
- Stra6 (stimulated by retinoic acid gene 6): acts upstream of or within, IGI with Rbp4 PMID:23105095; IMP (occurs in retinal pigment epithelial cell; occurs in eye) PMID:23839944 | involved in, ISS; IBA; ISO
- Stra6l (STRA6-like): acts upstream of or within, IGI with Rbp4 PMID:23105095 | involved in, IBA

GO term: retinol transport
The directed movement of retinol into, out of or within a cell, or between cells, by means of some agent such as a transporter or pore. Retinol is vitamin A1, 2,6,6-trimethyl-1-(9'-hydroxy-3',7'-dimethylnona-1',3',5',7'-tetraenyl)cyclohex-1-ene, one of the three components that makes up vitamin A.
Identifier: GO:0034633
Synonyms: vitamin A1 transport
Parent terms: is a organic hydroxy compound transport; is a terpenoid transport
